# L-lysine transmembrane export from vacuole

Organism: Candida dubliniensis CD36
Source: Gene Ontology annotations
Aspect: biological process
Evidence codes: IEA electronic annotation

The directed movement of L-lysine out of the vacuole, across the vacuolar membrane.

Genes annotated directly (1):
- AVT4 (Avt4p): acts upstream of or within, IEA

Identifier: GO:0089707
Parent terms: is a amino acid transmembrane export from vacuole; is a L-lysine transmembrane transport
